Organism: Schizosaccharomyces pombe
Source: PomBase single-locus phenotype annotations

Genes whose perturbation gives this phenotype (2):
- bdf2 (bromodomain-containing protein): bdf2delta (deletion, transcript expression level) PMID:24013502
- epe1 (Jmjc domain-containing protein Epe1): epe1delta (deletion, transcript expression level) PMID:24013502

Further genes annotated to more specific terms (10):
- dep1 (Rpd3L histone deacetylase complex subunit, Sds3-like family protein Dep1)
- rpt4 (proteasome regulatory subunit Rpt4)
- cti6 (Rpd3L histone deacetylase complex PHD finger subunit Cti6)
- hos2 (class 1 histone deacetylase Hos2)
- leo1 (RNA polymerase II-associated Paf1 complex protein Leo1)
- paf1 (RNA polymerase II-associated Paf1 complex protein)
- hrp1 (CENP-A chaperone, CHD family Hrp1)
- png2 (chromatin modification family protein Png2)
- mst2 (histone acetyltransferase Mst2)
- atf1 (Atf-CREB family transcription factor Atf1)

Phenotype: increased gene silencing
A cellular process phenotype observed in the vegetative growth phase of the life cycle in which the occurrence of gene silencing is increased.
Identifier: FYPO:0000577
Synonyms: increased gene silencing during vegetative growth
Parent terms: is a abnormal gene silencing
Child terms with annotated genes: increased chromatin silencing at subtelomere (10)
